# CHEBI:2423

Organism: Homo sapiens
Source: DSigDB
Evidence: ChEMBL activity

Targets (1):
- CFL1 (cofilin 1)
